SENSORY SYSTEM DISEASE
Homo sapiens, Enrichr library Jensen DISEASES Experimental 2025

Set type: genes associated with a disease
Resource: http://diseases.jensenlab.org/

Genes (1272):
AADACL4, ABCA1, ABCA7, ABHD16A, ABHD2, ABI3, ABI3BP, ABITRAM, ABLIM2, ABLIM3, ABRA, ACAD10, ACAN, ACOXL, ACTC1, ACTG1, ACTL7A, ACTL7B, ADAM15, ADAMTS13, ADAMTS15, ADAMTS18, ADAMTS19, ADAMTS6, ADAMTS8,
ADAMTS9, ADAMTSL2, ADGRB2, ADGRL3, ADM2, AEN, AFAP1, AFAP1L1, AGBL2, AGBL3, AGER, AGO2, AGO3, AGPAT1, AGXT, AHCYL1, AIF1, AK1, AKAP1, ALCAM, ALDH1A2, ALDH2, ALDH9A1, ALG2, ALX3,
AMDHD2, ANAPC1, ANGPT1, ANGPT2, ANGPTL2, ANGPTL8, ANKH, ANKRD30A, ANKRD50, ANKRD54, ANKRD55, ANTXR1, ANXA11, AP2A2, APBB2, APOC1, APOC2, APOC4, APOE, APOM, APP, AQP9, ARCN1, AREL1, ARHGAP1,
ARHGAP20, ARHGAP21, ARHGAP45, ARHGEF12, ARHGEF16, ARHGEF28, ARHGEF3, ARID3A, ARL16, ARMC10, ARMS2, ARSA, ARVCF, ASPM, ATF6B, ATF7IP2, ATG13, ATG16L1, ATN1, ATP6V0A4, ATP6V0C, ATP6V1G2, ATXN2, AZU1, B3GALT4,
B3GAT1, B3GLCT, BABAM2, BAG6, BAHCC1, BAIAP2L2, BANF1, BBS9, BCAM, BCAR1, BCAR3, BCAS3, BCL2L13, BICC1, BID, BLOC1S1, BLVRB, BMP2, BMPER, BNC2, BNIP1, BRAP, BRD3OS, BTBD16, BTNL2,
BUB1, C10orf105, C10orf53, C11orf68, C12orf57, C14orf39, C19orf47, C1orf105, C1orf141, C1orf53, C1QTNF9B, C2, C3, C4A, C4B, C5orf15, C6orf15, C6orf47, C9, CA5A, CABLES2, CACFD1, CACNA1A, CACNA2D2, CADM2,
CALD1, CAMK1D, CAMKMT, CAPRIN2, CAPS, CAPZA1, CAPZA2, CARD18, CASP6, CASP7, CAST, CASTOR1, CATSPER1, CATSPERD, CAV1, CAV2, CCDC117, CCDC137, CCDC3, CCDC68, CCDC71L, CCDC85B, CCDC91, CCHCR1, CCND1,
CCNF, CCR9, CD151, CD34, CD4, CD46, CD63, CD86, CDC27, CDC37, CDC42BPA, CDC7, CDCA3, CDCA7, CDCA8, CDH11, CDH23, CDH4, CDK10, CDKN1A, CDKN2A, CDKN2B, CELF2, CEMP1, CEND1,
CEP97, CETN1, CETP, CFAP300, CFB, CFD, CFDP1, CFH, CFHR1, CFHR2, CFHR3, CFHR4, CFHR5, CFI, CFL1, CHAT, CHEK2, CHIC2, CHID1, CHKB, CHMP4C, CHMP7, CHRAC1, CHST1, CHSY3,
CKAP5, CKS1B, CLIC1, CLIC5, CLPTM1, CLPTM1L, CLRN2, CLUH, CLUL1, CMSS1, CNN2, CNOT10, CNTF, COBL, COBLL1, COCH, COL10A1, COL11A1, COL11A2, COL15A1, COL16A1, COL22A1, COL24A1, COL4A1, COL4A2,
COL4A3, COL4A4, COL5A2, COL8A1, COL8A2, COLEC12, COMT, CORO1C, CPN1, CPS1, CPT1B, CPVL, CR1L, CRACR2B, CREB5, CREBRF, CRHR1, CRIP3, CROCC2, CRTC3, CRYL1, CSNK2B, CST6, CTBP2, CTNNAL1,
CTNND1, CTRB1, CTRB2, CTSA, CTSW, CTTNBP2, CUL9, CWC27, CYB561D2, CYP21A2, CYP26A1, CYP26C1, CYP4A22, DAB2, DAPP1, DBH, DCLRE1A, DCST1, DCST2, DDAH2, DDB2, DDC, DDHD1, DDR1, DDR2,
DDX39B, DENND1B, DGKD, DGKG, DHRS3, DLEU7, DMBT1, DMPK, DMRTA1, DMWD, DNAJB14, DNAJC14, DNAJC2, DNALI1, DNM3, DNMBP, DNPH1, DOCK6, DPM2, DPM3, DPP9, DPYSL3, DRAP1, DUS3L, DXO,
DYNLT1, DYSF, EFCAB11, EFCAB13, EFEMP1, EFEMP2, EFNA1, EFNA3, EFNA4, EGFL8, EGLN3, EHBP1L1, EHMT2, EIF1AD, EIF3F, EIF3L, ELANE, ELP1, EMCN, EMID1, EML6, EMP2, ENDOG, ENG, ENO2,
ENO4, ENOSF1, ENPP6, EPDR1, EPHA10, ERAP1, ERAP2, ERC1, ERG, ETS1, ETV1, ETV5, EWSR1, EXOC2, EXOC6, EYA2, EYA4, F13B, F2, FAAP100, FAM117A, FAM135B, FAM13A, FAM163B, FAM185A,
FAM187B, FAM53B, FAM89B, FANCA, FANCI, FAT3, FAT4, FBXL13, FBXL17, FBXO32, FBXO46, FCF1, FDX1, FDX2, FEM1A, FER, FERMT2, FGD6, FGF19, FGF4, FHL3, FIBP, FICD, FILIP1L, FKBPL,
FLAD1, FLI1, FLNB, FLOT1, FLVCR2, FMNL2, FNBP1L, FNBP4, FNDC3B, FOSL1, FOXA3, FOXC1, FOXC2, FOXF1, FOXL1, FOXP4, FRK, FRMD8, FSCN2, FTO, FUT3, FUT5, FUT6, FXYD1, FXYD3,
FXYD5, FXYD7, FYB1, FZD4, GABPA, GADD45B, GALR3, GAR1, GARNL3, GAS2L1, GAS7, GATA5, GATD1, GBGT1, GCAT, GDF11, GFER, GFPT1, GGA1, GIPR, GJA3, GJB2, GJB6, GJD2, GLB1L2,
GLIS1, GLIS3, GLP2R, GLRX5, GLYAT, GMDS, GNAI2, GNAT1, GNB1L, GNB3, GNG2, GNGT2, GNL2, GNPNAT1, GOLIM4, GOSR2, GPANK1, GPBP1L1, GPR108, GPR162, GPR88, GPSM3, GPX4, GRB10, GRIA4,
GRIK4, GRIN3B, GRM5, GSR, GSX2, GTF2A1, GTF2E2, GTF2H5, H1-0, H1-8, H2AZ1, HAMP, HARBI1, HCRTR1, HERC2, HERPUD1, HGS, HHEX, HIPK4, HLA-B, HLA-C, HLA-DPB1, HLA-DQA1, HLA-DQA2, HLA-DQB2,
HLA-DRB1, HLA-F, HLA-G, HMGA2, HMGCS2, HORMAD2, HPDL, HSCB, HSD17B7, HSD17B8, HSF2, HSPA12A, HSPA1A, HSPA1B, HSPA1L, HSPH1, HTRA1, HUS1B, HYAL1, HYAL2, HYAL3, ICAM1, ICAM3, ICAM4, ICAM5,
IDE, IER3, IFNAR1, IFNAR2, IFRD2, IFT122, IFT20, IFT43, IFT46, IL10RB, IL12RB2, IL23R, IL34, ILDR1, IMPA1, IMPG1, INHBA, INPP5B, INTS13, IQGAP1, IRF4, ISCA2, ISCU, ISG20, ITGA1,
ITGA7, ITGB3, ITGB5, ITPR2, JAKMIP2, JAZF1, KALRN, KANK2, KAT7, KBTBD8, KCNK13, KCNK16, KCNK17, KCNK5, KCNK7, KCNK9, KCNT2, KDM4C, KIAA1549, KIF11, KLF5, KLF7, KLHDC4, KLHDC7B, KLHL22,
KLHL27, KLHL38, KMT2A, KMT2E, KREMEN1, KYAT1, L2HGDH, LAG3, LAMA5, LAMTOR3, LAP3, LDHD, LDLR, LENEP, LGALS1, LGI4, LHPP, LHX9, LIF, LINGO3, LIPC, LMF2, LMNB2, LMO7, LMX1A,
LMX1B, LOXHD1, LOXL1, LOXL2, LPCAT2, LPP, LPXN, LRIT3, LRMDA, LRP12, LRRC17, LRRC23, LRRC37A2, LRRC8A, LSM2, LSM7, LSM8, LSMEM2, LSR, LST1, LTA, LTB, LTBP1, LTBP2, LTBP3,
LTO1, LY6G5B, LY6G5C, LY6G6C, LY6G6D, LY6G6F, LYPLAL1, LZTFL1, MAB21L4, MADD, MAGI2, MAP3K11, MAP7D1, MAPK8IP2, MAST2, MC1R, MCPH1, MCUB, MDC1, MDFI, ME3, MECOM, MED15, MED16, MED22,
MED28, MED30, MEPCE, MET, METTL15, MFF, MGST3, MICAL2, MICAL3, MINAR2, MIOX, MIPEP, MISP, MLF2, MMP2, MMP9, MOV10, MPIG6B, MRPL12, MRPL4, MSI2, MSRB1, MTAP, MTBP, MTCH2,
MTERF4, MTFR2, MTHFSD, MTMR11, MTNR1B, MTSS2, MTUS1, MUS81, MUTYH, MVB12B, MYBPC3, MYDGF, MYH13, MYH8, MYL4, MYMK, MYO16, MYO6, NAA80, NAPEPLD, NCAPH2, NCOA5, NCR3, NDC1, NDUFA11,
NDUFB10, NECTIN2, NEDD4, NELFE, NEU1, NEURL2, NFIA, NFKBIL1, NHLRC2, NID2, NIPSNAP3B, NKX2-5, NLRC5, NLRP10, NME8, NOA1, NOC3L, NOL12, NOTCH4, NOX4, NOXO1, NPAS2, NPC2, NPLOC4, NPRL2,
NPW, NR1H3, NR2C1, NR2E3, NR5A2, NRP2, NRTN, NSMCE4A, NT5C1B, NT5DC1, NTHL1, NTN3, NUBPL, NUDT7, NUP160, NXPE3, NYAP1, OAS1, OAS2, OAS3, OBP2B, OCA2, OGDHL, OLFM3, OR10A3,
OR10P1, OR4A47, OR4A5, OR4C11, OR4C15, OR4C16, OR4C3, OR4C46, OR4C5, OR4C6, OR4P4, OR4S1, OR4S2, OR5B21, ORC5, ORMDL2, OSM, OSR1, OTUD7B, OTULIN, OXLD1, OXR1, P3H3, PAFAH1B1, PALM,
PARD3B, PARVA, PBX2, PCIF1, PCLO, PCMTD1, PCNX3, PCSK5, PCSK6, PDE4A, PDE6G, PDE7B, PDGFB, PDGFRA, PDGFRL, PDPK1, PDXP, PDZK1IP1, PEF1, PELO, PHGDH, PHLDB1, PHOSPHO1, PIBF1, PICK1,
PIDD1, PIGC, PIK3C2A, PIK3CG, PILRA, PILRB, PIP5KL1, PKD1, PKHD1, PKN3, PLA2G12A, PLA2G6, PLAC9, PLCE1, PLD3, PLEKHA1, PLEKHA7, PLEKHS1, PLPPR3, PLTP, PLXND1, PML, PMPCB, PNPLA2, PNPT1,
POLDIP2, POLG, POLR1C, POLR2B, POLR2E, POLR2F, POLR2L, POLR3B, POU2F3, POU3F1, POU5F1, POU6F2, PPM1A, PPM1J, PPP1R12B, PPP1R35, PPP4R3B, PPP6R2, PPT2, PRDM16, PRKAG2, PRKCE, PRPF40A, PRR22, PRRC2A,
PRRT1, PRSS23, PRTFDC1, PRTG, PRTN3, PRX, PSAP, PSMC2, PSMC3, PSORS1C1, PSORS1C2, PTBP1, PTCD2, PTHLH, PTK2, PTMS, PTPN1, PTPN11, PURG, PYGO2, QDPR, QPCTL, QTMAN, R3HCC1, R3HDM4,
RAB27B, RAB44, RAD51B, RAD52, RALGPS1, RANBP3, RAP1GAP2, RAPSN, RARB, RASGRP3, RASL10A, RASL11B, RASSF1, RAVER1, RBAK, RBBP8NL, RBPMS, RCVRN, RDH5, REG4, RELA, RELB, RELN, RERE, REST,
RFX4, RHBDD1, RHBDD3, RHEB, RHO, RHOC, RIC3, RIC8B, RING1, RLBP1, RNF151, RNF5, RORA, RPE65, RPGRIP1L, RPH3A, RPL24, RPL3, RPL31, RPL3L, RPL7A, RPLP2, RPS13, RPS18, RPS2,
RPS21, RRH, RSPH6A, RSPO1, RTL10, RTRAF, RUNX2, RXRB, SAG, SARDH, SARM1, SARNP, SART1, SART3, SAYSD1, SBF1, SBNO2, SCARF2, SCFD2, SCN3A, SCYGR1, SCYL1, SEBOX, SEC61B, SELPLG,
SEMA3B, SEMA3C, SEMA3E, SEMA3F, SEPTIN7, SERAC1, SERTAD1, SERTAD3, SF3A3, SF3B3, SF3B4, SFRP4, SGSM2, SH2B3, SH2D3A, SH3BP1, SHC1, SHTN1, SIPA1, SIX1, SIX2, SIX3, SIX4, SIX5, SIX6,
SKP1, SLC10A5, SLC12A3, SLC12A5, SLC15A2, SLC16A8, SLC18A3, SLC22A7, SLC25A10, SLC25A16, SLC25A22, SLC25A45, SLC26A5, SLC2A12, SLC2A6, SLC30A10, SLC30A8, SLC35B1, SLC38A11, SLC38A3, SLC39A13, SLC39A7, SLC40A1, SLC44A4, SLC45A1,
SLC46A1, SLC50A1, SLC6A15, SLC6A17, SLC6A18, SLC6A20, SLC6A3, SLC7A5, SLMAP, SMAD6, SMARCA4, SMG6, SMIM18, SNED1, SNIP1, SNRPD2, SNTB1, SNX16, SNX32, SORCS2, SOS2, SOX10, SPATA13, SPATA25, SPATA2L,
SPATA33, SPC24, SPDYE3, SPEF2, SPI1, SPINK1, SPINK2, SPIRE2, SPOCD1, SPOUT1, SPPL2B, SPSB2, SPTBN1, SPTBN4, SPTSSA, SRBD1, SRPK2, SRR, SRSF3, ST18, ST6GALNAC4, ST6GALNAC6, ST7L, ST8SIA5, STARD3NL,
STIL, STK38, STKLD1, STOML1, STOX2, STRIP1, STRN3, STT3B, SUPT3H, SURF1, SURF2, SURF4, SURF6, SYCE3, SYMPK, SYN3, SYNDIG1L, SYNE3, SYNGR3, SYNJ2, SYT13, SYT2, SYTL3, TAC4, TACC2,
TAF4, TAFA3, TAL1, TASOR, TBC1D10A, TBC1D13, TBC1D21, TBC1D24, TBC1D8, TBL3, TBPL1, TBX1, TBX2, TCF12, TCF19, TCF25, TCF7, TCF7L2, TDP1, TEAD1, TEDC2, TEKT2, TERT, TES, TESK2,
TET1, TEX15, TFAM, TFAP2B, TFAP2D, TFEC, TFG, TGFB3, TGFBR1, TGFBR3, THADA, THRAP3, THSD4, THSD7A, THUMPD2, TIGD2, TIMM13, TIMP3, TIPE1, TLCD5, TLE3, TM4SF20, TMCC1, TMCO1, TMEM115,
TMEM119, TMEM135, TMEM178A, TMEM181, TMEM212, TMEM213, TMEM245, TMEM25, TMEM254, TMEM259, TMEM69, TMEM97, TMPRSS9, TNF, TNFAIP1, TNFRSF10A, TNFRSF10D, TNFSF14, TNR, TNS1, TNXB, TOE1, TOMM40, TOP2B, TP53I11,
TPI1, TRAPPC11, TRAPPC3, TREH, TRIB2, TRIL, TRIM48, TRIM49B, TRIM64C, TRIM71, TRIM77, TRIOBP, TRIP10, TRPM3, TSBP1, TSC2, TSC22D2, TSC22D4, TSGA10IP, TSHR, TSPAN10, TSPAN11, TSPAN18, TSPAN4, TSR1,
TTBK1, TTC28, TTC36, TTLL5, TUB, TUBB, TUBB3, TULP4, TUSC2, TXNRD2, TYK2, TYMP, TYMS, TYR, UAP1, UBL4B, UBXN8, UCHL3, UCK2, UMPS, USF2, USP40, USP5, UTP11, UTP15,
VAC14, VARS1, VAV1, VAV2, VCAM1, VCPKMT, VDAC1, VEZT, VIPR2, VMA12, VMAC, VPS13D, VPS41, VPS45, VPS52, VPS9D1, VSIR, VSTM2A, VTN, VWA7, WDR18, WDR46, WDR72, WDR75, WHR1,
WNK1, WNT2B, WNT3, WNT9B, WRN, XBP1, YAP1, ZBTB11, ZBTB12, ZBTB34, ZBTB43, ZBTB44, ZBTB7B, ZCWPW1, ZDHHC12, ZEB2, ZER1, ZFAND1, ZFP1, ZFP36L2, ZFP57, ZFP91, ZFPM2, ZGLP1, ZMYM2,
ZMYND10, ZMYND8, ZNF212, ZNF276, ZNF280D, ZNF282, ZNF318, ZNF335, ZNF366, ZNF398, ZNF408, ZNF516, ZNF598, ZNF638, ZNF652, ZNF697, ZNF74, ZNF774, ZNF783, ZNRD2, ZNRF1, ZSWIM5
